Organism: Homo sapiens
Source: Enrichr library Jensen COMPARTMENTS
Set type: proteins located in a subcellular compartment
Resource: http://compartments.jensenlab.org/

Genes (53):
- DPY19L4 (dpy-19 like 4)
- RNF13 (ring finger protein 13)
- TMEM201 (transmembrane protein 201)
- NUTF2 (nuclear transport factor 2)
- ANKLE1 (ankyrin repeat and LEM domain containing 1)
- P2RX7 (purinergic receptor P2X 7)
- SUN5 (Sad1 and UNC84 domain containing 5)
- FAM169A (family with sequence similarity 169 member A)
- LBR (lamin B receptor)
- LEMD3 (LEM domain containing 3)
- GHRHR (growth hormone releasing hormone receptor)
- TMEM120B (transmembrane protein 120B)
- SIRT1 (sirtuin 1)
- MAJIN (membrane anchored junction protein)
- MATR3 (matrin 3)
- SMAD3 (SMAD family member 3)
- NRM (nurim)
- TOR1AIP1 (torsin 1A interacting protein 1)
- DPY19L2 (dpy-19 like 2)
- NPAP1 (nuclear pore associated protein 1)
- ERN1 (endoplasmic reticulum to nucleus signaling 1)
- DPY19L3 (dpy-19 like C-mannosyltransferase 3)
- TRA2B (transformer 2 beta homolog)
- KCNH1 (potassium voltage-gated channel subfamily H member 1)
- CBX3 (chromobox 3)
- P2RX3 (purinergic receptor P2X 3)
- LEMD2 (LEM domain nuclear envelope protein 2)
- P2RX5 (purinergic receptor P2X 5)
- UNC50 (unc-50 inner nuclear membrane RNA binding protein)
- NEMP1 (nuclear envelope integral membrane protein 1)
- LMNB2 (lamin B2)
- P2RX6 (purinergic receptor P2X 6)
- P2RX4 (purinergic receptor P2X 4)
- ITPR1 (inositol 1,4,5-trisphosphate receptor type 1)
- LRPPRC (leucine rich pentatricopeptide repeat containing)
- TMEM43 (transmembrane protein 43)
- ZMPSTE24 (zinc metallopeptidase STE24)
- P2RX1 (purinergic receptor P2X 1)
- SIGMAR1 (sigma receptor chaperone 1)
- TERB2 (telomere repeat binding bouquet formation protein 2)
- TMPO (thymopoietin)
- EMD (emerin)
- LMNB1 (lamin B1)
- TERB1 (telomere repeat binding bouquet formation protein 1)
- SUN1 (Sad1 and UNC84 domain containing 1)
- PSEN2 (presenilin 2)
- IFI27 (interferon alpha inducible protein 27)
- SUN2 (Sad1 and UNC84 domain containing 2)
- P2RX2 (purinergic receptor P2X 2)
- DPY19L1 (dpy-19 like C-mannosyltransferase 1)
- ATP11B (ATPase phospholipid transporting 11B (putative))
- SMAD1 (SMAD family member 1)
- ATP1B4 (ATPase Na+/K+ transporting family member beta 4)

Gene list: Nuclear inner membrane
